Organism: Homo sapiens
Source: Enrichr library GWAS Catalog 2025
Set type: genes mapped to variants associated with a trait
Resource: https://www.ebi.ac.uk/gwas

Genes (22):
- ABCA4 (ATP binding cassette subfamily A member 4)
- ANXA4 (annexin A4)
- BBOF1 (basal body orientation factor 1)
- CSNK1A1L (casein kinase 1 alpha 1 like)
- FADS1 (fatty acid desaturase 1)
- FADS2 (fatty acid desaturase 2)
- FEN1 (flap structure-specific endonuclease 1)
- GCKR (glucokinase regulator)
- GPN1 (GPN-loop GTPase 1)
- HIF1AN (hypoxia inducible factor 1 subunit alpha inhibitor)
- KCNJ16 (potassium inwardly rectifying channel subfamily J member 16)
- LYZL1 (lysozyme like 1)
- MYRF (myelin regulatory factor)
- NCKAP5 (NCK associated protein 5)
- NDUFB8 (NADH:ubiquinone oxidoreductase subunit B8)
- PKD2L1 (polycystin 2 like 1, transient receptor potential cation channel)
- PLEKHA6 (pleckstrin homology domain containing A6)
- SCD (stearoyl-CoA desaturase)
- SEC31B (SEC31 homolog B, COPII component)
- SPATA31H1 (SPATA31 subfamily H member 1)
- WNT8B (Wnt family member 8B)
- ZNF512 (zinc finger protein 512)

Gene list: PALMITOLEIC ACID (16:1N-7) LEVELS
